junctional epidermolysis bullosa Herlitz type
Mus musculus, Rat Genome Database disease ontology annotations

A junctional epidermolysis bullosa characterized by autosomal recessive inheritance of severe blisters and extensive erosions, localized to the skin and mucous membranes, resulting in a failure to thrive and that has material basis in mutations in any 1 of the 3 genes encoding the subunits of laminin-5: LAMA3, LAMB3, and LAMC2. The Herlitz type is more severe than the related non-Herlitz type of junctional epidermolysis bullosa.

Identifier: DOID:0060737
Synonyms: epidermolysis bullosa junctionalis, Herlitz type; Epidermolysis Bullosa Letali; epidermolysis bullosa letalis; Herlitz-Pearson-type epidermolysis bullosa; JEB-H; JEB-Herlitz type
Parent terms: is a autosomal recessive disease; is a junctional epidermolysis bullosa
Child terms with annotated genes: Junctional Epidermolysis Bullosa 1B, Severe (3); Junctional Epidermolysis Bullosa 2B, Severe (1); Junctional Epidermolysis Bullosa 3B, Severe (1)
Evidence codes: IAGP association of genotype and phenotype; ISO sequence orthology

Genes annotated directly (5):
- Lamb3 (laminin, beta 3): IAGP from MouseDO; ISO from ClinVar PMID:10577906
- Lama3 (laminin, alpha 3): ISO from ClinVar PMID:10366601
- Itga6 (integrin alpha 6): IAGP from MouseDO
- Lamc2 (laminin, gamma 2): IAGP from MouseDO; ISO from ClinVar PMID:11231327
- Slc2a1 (solute carrier family 2 (facilitated glucose transporter), member 1): ISO from ClinVar PMID:20129935
